Organism: Homo sapiens
Source: Enrichr library CellMarker 2024
Set type: marker genes of a cell type
Resource: http://bio-bigdata.hrbmu.edu.cn/CellMarker/

Genes (9):
- NECAP1 (NECAP endocytosis associated 1)
- TPM2 (tropomyosin 2)
- IER3 (immediate early response 3)
- HOXA5 (homeobox A5)
- GSS (glutathione synthetase)
- TUBA8 (tubulin alpha 8)
- H1-0 (H1.0 linker histone)
- CCL2 (C-C motif chemokine ligand 2)
- ZNF609 (zinc finger protein 609)

Set: Tuft Progenitor Cell Small Intestine Human
